microRNA set: NAPEPLD
Species: Homo sapiens
Database: miEAA, NPInter precursor

microRNAs (3):
- hsa-mir-122
- hsa-mir-137
- hsa-mir-150
